Organism: Homo sapiens
Source: Harmonizome dataset Pathway Commons Protein-Protein Interactions
Set type: interacting protein
Association: protein-protein associations from low-throughput or high-throughput protein-protein interaction data
Measurement: association by data aggregation

Genes (455):
IDS, GEMIN5, PSMC2, H4C6, LARP1, JUP, BTRC, EIF3B, LIMK1, SQSTM1, MST1R, TRIM28, HSPH1, PPIA, ATP5F1B, TBKBP1, RPS6KA4, AP2B1, PSMC5, PABPC1, TNIK, TMED2, CCT4, GANAB, SKP1,
BCAP31, PRKAA1, RPS3, CAMK2G, CAMKK2, IKBKE, NPM1, DDX20, KRT78, MARK4, HNF4A, ABL1, DYNC1I2, HDAC6, RRBP1, USP9X, AP2M1, EWSR1, KRT16, IGF2BP1, PUF60, MVP, PRKDC, RUVBL2, RPL5,
RAN, CCT7, UBC, EIF3E, CDK3, GSK3A, DLST, ECPAS, IQGAP1, PHB1, CCT6A, XPO1, RPS19, PRPF6, HSPA9, SNRNP200, DSG1, GCN1, CSE1L, RPL7, HNRNPD, NQO2, EPHB4, TUBA4A, ABCD3,
HNRNPF, AHNAK, RPS15A, PPP1R12C, MSH6, AIMP1, KRT1, SRPK1, CKAP4, PSMA6, SLK, SUB1, TNK2, PSMC3, MAP4K2, CCT2, RPS10, RPL17, MARK2, PSMD11, ARFGEF2, AURKB, GAPDH, PKN2, SMC4,
HNRNPA1, LARP4B, ANP32A, FBXW11, XRCC6, HSPB1, IARS1, HSP90AB1, MAPK14, DSP, HSPA8, MRE11, RPS26, PRKAG1, JAK1, FASN, RBBP7, RPL22, ALK, PRKAB2, HSPA1B, DHX15, DYNC1H1, RPSA, RPL10,
PRPF8, RPS12, RPS6KA1, HNRNPL, STK10, RPS6, ELAVL1, HNRNPA3, DDB1, CAMK1D, HNRNPA2B1, MLEC, RPL27, HRNR, KRT14, RPS23, NAP1L1, COPE, CSNK2A1, KRT10, PSMD12, TMED10, CALR, MAP4K5, MELK,
KRT80, RANBP2, PSMC4, PSMA4, PKN1, HSPA5, SF3A1, RUVBL1, RPS6KA3, HNRNPC, VCP, HNRNPM, TRAF2, HSPA4, SPTAN1, GRWD1, DDX5, NOP2, RIPK2, KRT7, EEF1D, S100A8, RPS18, NUCLEOLIN, DYNC1LI1,
STK3, PRKAR1A, EPHA2, RPL3, KRT77, TNK1, FBXO22, ILF2, GNL3, PRMT1, UBA52, DSC1, DNAJC13, FLNB, ALDH3A2, MAP1B, SPR, EIF3D, HSPD1, CASP6, TUBB, POLR1C, RPLP0, HSD17B4, MAPK8,
YWHAZ, LYZ, BMP2K, YBEY, AP2A1, AXL, ACVR1, KARS1, SYK, PPP1CB, PRKCD, EXOSC10, FAM120A, SYNCRIP, LGALS3BP, ASAH1, SF3B2, DYNLL1, TUBA1B, RPL19, PSMA7, PRPSAP1, SF3B3, ACAD11, RPS9,
TP53, RPL10A, RPL18, CAT, PRKCA, KRT2, TUBA1C, MAP3K1, RPS28, RPS27, KRT8, RPS2, RPL15, TYK2, RPS6KA6, LATS1, EIF3A, ENO1, RPL11, STAU1, RANGAP1, S100A9, PDIA4, NONO, EIF3H,
PPP1R12B, MYL6, HNRNPR, DHX9, CUL1, EIF4G1, HSP90AA1, ACTN4, PIM1, FER, RPL6, TANK, TNPO1, PSMD13, COPB1, DYNC1LI2, MAP3K11, DDR1, FUS, PSMA2, KPNB1, PSMC1, CLTC, RPL12, COPA,
SF3B4, LAMB2, TGM3, PRKAB1, EEF1G, ARG1, RPL27A, PSMD4, SNRPD3, DDOST, PSMB1, STK4, DLAT, ATP2A2, TBK1, GYS1, RPLP1, IRAK1, MARK3, YWHAG, HACD3, RPN2, SIK2, AZI2, PLEC,
RPS14, FLNA, STRAP, HNRNPU, CAVIN1, EIF3L, ACOX1, PRDX1, RPS3A, RPS16, KTN1, RPL13, GTF2I, PRKAA2, TPR, CCT3, KRT5, IPO7, RPL14, LIMK2, CHMP2A, AURKA, RPS11, PSMD2, PSMD3,
SRP14, EEF2, QARS, MAP4K3, RPS7, GSK3B, CAMK2D, DARS1, RPL30, LARS1, SERBP1, RPS13, PRPF19, EIF3C, PRKACA, KRT18, RPL31, RPS20, SIK3, ILF3, PLK1, RPS4X, TUBB4B, SF3B1, IGHA2,
KRT19, PPL, SURF4, DCD, KRT17, COPB2, RPL37A, PRKCSH, RPS8, RPS21, FLG2, RPL13A, PRKAG2, RPS29, ALB, PKM, ACACA, GAK, YWHAQ, GSN, EFTUD2, RPL24, ANXA1, ANXA2, UPF1,
POLR1A, SGPL1, AAK1, TP53BP1, AKT1, RPS5, PSMB4, MARS1, HSP90B1, RPL8, PSMD1, SFPQ, ULK3, CHLSN, NSUN2, RPN1, KRT15, RPL18A, EPRS1, KRT6B, KRT4, DDX21, FLII, STK11, ATP5F1A,
KRT9, APP, RPL35A, CALCOCO2, GEMIN4, MDN1, FBXO25, PPP1CC, ALYREF, PIGK, SRP9, HMGB1, NAT10, EZR, EIF3I, RPS25, TCP1, AIMP2, TFG, KRT13, GOLGB1, CAPRIN1, RPL23, KRT6A, GPRC5A,
PSMC6, RPL7A, HNRNPK, PTK2B, PRKD2, TMED9, RPS24, IGF2BP3, PDPK1, MERTK, RPL23A, ABL2, MYH9, HNRNPH1, EPPK1, CAD, LIMA1, EIF3G, YBX1, PABPC4, SNRPD2, RACK1, RPL4, PTK2, SPTBN1,
PPP1R12A, YWHAE, STK38L, NUMA1, RARS1

Gene list: NUAK1
NUAK family, SNF1-like kinase, 1.  (NCBI Entrez Gene Database, 9891)
Link: http://www.ncbi.nlm.nih.gov/gene/9891
